Organism: Drosophila melanogaster
Source: Alliance of Genome Resources curated wild-type expression

Genes expressed here (3):
- ppk23 (pickpocket 23): (adult stage, in situ reporter) PMID:26568316
- ppk25 (pickpocket 25): (adult stage, in situ reporter) PMID:26568316
- VGlut (Vesicular glutamate transporter): (adult stage, in situ reporter) PMID:26568316

Structure: adult female pheromone-sensing neuron of leg
Adult gustatory neuron of the leg that detects female pheromones (Thistle et al., 2012; Kallman et al., 2015). It can be distinguished from male-pheromone-detecting cells based on its expression of ppk25 (Kallman et al., 2015). It is glutamatergic (Kallman et al., 2015). These cells do not ascend to the brain (Kallman et al., 2015).
Identifier: FBbt:00052299
Synonyms: F cell of leg; leg PPK23+ PPK25+ neuron
Parent terms: is a adult pheromone-sensing neuron of leg; is a adult glutamatergic neuron
